Jensen TISSUES
Organism: Homo sapiens
Source: Enrichr
Each entry lists genes or proteins expressed in a tissue or cell type.

## B-16_cell
Genes: NXPH4, MIA, NMT2, PCOLCE, SNORD76

## B-CPAP_cell
Genes: PTCSC2, HSA-MIR-146B-5P, ADAT2, TPCN1, MASTL, COPZ1, HSA-MIR-490-3P

## B-lymphoblast_cell_line
Genes: PNP, IMPA2, CEBPG, TRPC3, TIPE1, DCK, DGAT2L6

## BA/F3_cell
Genes: GAB2, TNK1, EVPL, EPOR, IL3, STAT5A, JAK2

## BEL-7402_cell
Genes: SNORD80, HSA-MIR-545-3P, CASP3, PKMYT1, HSA-MIR-374B-5P, PCAT1, HSA-MIR-195-5P

## BL-3_cell
Genes: SLC22A16, GAGE12G, SPRTN, RGS7BP, GTF2F1, SLC6A20, TOMM22, MYH8

## BT-549_cell
Genes: WDR26, PFKFB4, ILRUN, SERTAD1, KLHDC7B, SLC67A1-AS

## Basal_cell
Genes: OMP, AMACR, NKX3-1, KRT34, ANKK1

## Bgm
Genes: SMARCD3, SH3BP2, SEPTIN1, RGS11, RP9

## Biceps
Genes: MIR155HG, LHB, HAGHL, PPAN, SUGP1

## Biceps_femoris
Genes: GEN1, BCL7B, DNAJC22, SDE2, LTAP1, RNF112

## Blastocyte
Genes: DDX6, GATM, MSL3, IL6ST, TCTA, HSPA1B

## Blastodisc
Genes: DYNC1LI1, SEC14L2, SRRT, RFX3, FAM3B, PITX2, CHD1

## Bm
Genes: IL7, CD19, MPL, ITGAX, MATK, CD38, CD33

## BmN_cell
Genes: ICE2, SENP7, ST6GAL2, CHIA, PDS5B, PALS2

## Bpe
Genes: DUSP13B, SRPX2, DST, CAPN1, FOXL2, RBM12

## Bradyzoite
Genes: DERA, DR1, TSPYL2, LDHA, PLK1, SRCAP, PUS1, ENO1

## Bronchoalveolar_stem_cell
Genes: SFTPC, DOK3, AFAP1L2, SCGB1A1, HSA-MIR-98-5P, HRAS, KRAS

## Bt
Genes: VAC14, ARHGAP11B, MIR484, HSA-MIR-660-5P, ETFB, HLA-DMA, HSA-MIR-324-3P

## Buccal_gland
Genes: MUC5B, MUC19, DMBT1, ALDH9A1, CTDSPL

## Buccal_mass
Genes: NDUFA9, NPS, POR, MB, ENC1, IDO1

## Bulbil
Genes: DNAJC2, ZFR, MTF1, UBR5, PTGDR, MT-TK

## Bulbourethral_gland
Genes: BDH2, BDH1, ELSPBP1, P4HTM, EFNA5, LGALS7, LGALS7B, GBGT1

## Bundle_sheath
Genes: SLC25A16, CTU2, SLC12A2, ME2, ME1, TWF2, PGP, PCK2

## Bundle_sheath_cell
Genes: NETO2, AMT, TAF10, HAO2, MT-TG

## Byssus
Genes: SET, SLC25A40, TBCE, ERF, STATH, UTP25

## C-127_cell
Genes: RCN2, MT1A, LRRC8A, LRRC8D, LRRC8E

## C-33A_cell
Genes: B4GALT3, MIR892B, ROGDI, MIR711, ART4

## C127I_cell
Genes: IFNA5, NAA10, TMX1, H1-2, H1-6

## C2C12_cell
Genes: DLX5, SMURF1, FOXJ3, VGLL2, SMAD9

## C6_glioma_cell
Genes: MAGEB18, GDNF, SLC1A1, AKT1, S100B, PLEC, NGF, TP53

## CAD_cell
Genes: PHOX2A, PINK1, MYO10, SCN3A, MYO19

## CAL-27_cell
Genes: MPPED2, DNAJB7, CAB39L, MIR448, LYPD3, UCA1

## CCRF-CEM_cell
Genes: PSMB5, FPGS, PVRIG, METTL9, ABCF3, COLGALT1

## CH-1_cell
Genes: CCN3, SUCO, NPTXR, CCN5, SOX5, SOX6

## CHO-EM9_cell
Genes: PEX5, ERCC4, ERCC5, ERCC2, ERCC3, IMMT, XRCC1

## CHO-K1_cell
Genes: PTDSS2, PTDSS1, GPR139, PEX12, SSTR4

## CHO-LY-B_cell
Genes: STAG1, NAA50, SPTLC1, SPTLC2, NPC2, PLA2G3, SPTSSA, SPTSSB

## COS-7_cell
Genes: RGS6, KCNK10, MYO3A, SRPRA, ST8SIA5, PLCB2, ENPP7, DSC1

## CT-26_cell
Genes: ART1, DDX53, PROM2, BPY2C, BPY2B, MFHAS1

